Short stature mental retardation eye anomalies
Homo sapiens, Enrichr library Rare Diseases AutoRIF Gene Lists

Set type: genes associated with a disease
Resource: https://amp.pharm.mssm.edu/geneshot/

Genes (59):
UBE3B, ERCC6, CDK5RAP2, COX7B, FOXC1, FAM111A, FOXF2, SLITRK1, CASK, ERCC8, THBS1, ACTB, FBN1, CDKL5, CDK5R1, BMP2, AREG, EGF, MECP2, BBS4, HOXD13, F5, BMP2K, SMAD4, ENAM,
TCF4, MOS, FOXG1, EREG, KIT, HCCS, ACTG1, DYRK1A, CREBBP, TBCE, BBS2, SOX2, EP300, RAP2A, SLC9A6, MBNL2, MKS1, BBS1, CTDP1, SHOX, NDUFB11, SHANK3, EZH2, MAL, AMTN,
SOX3, AMBN, DNAJC3, MYCN, BTC, STK24, LARP7, IPO5, DOCK9
